GO term: dendritic filopodium
Species: Rattus norvegicus
Database: Gene Ontology annotations
Description: A small, membranous protrusion found primarily on dendritic stretches of developing neurons. May receive synaptic input, and can develop into dendritic spines.
Identifier: GO:1902737
Synonyms: dendrite filopodium
Parent terms: is a filopodium; is a neuron projection; part of dendrite
Aspect: cellular component
Evidence codes: IDA direct assay; IEA electronic annotation; ISO sequence orthology

Genes annotated directly (5):
- Src (SRC proto-oncogene, non-receptor tyrosine kinase): located in, IDA PMID:2462872
- Map2 (microtubule-associated protein 2): located in, IDA (part of hippocampal pyramidal neuron) PMID:3517689
- Dbn1 (drebrin 1): located in, IDA PMID:12878700
- Nsf (N-ethylmaleimide sensitive factor, vesicle fusing ATPase): located in, IDA PMID:16795052
- Fmr1 (fragile X messenger ribonucleoprotein 1): located in, IDA PMID:15028757; IDA PMID:16098134; IEA; ISO
